Organism: Homo sapiens
Source: DISEASES (Jensen lab), knowledge channel; confidence from 1 to 5

Genes annotated directly: confidence 5, MedlinePlus (6):
- TNFSF4 (TNF superfamily member 4)
- PTPN22 (protein tyrosine phosphatase non-receptor type 22)
- BANK1 (B cell scaffold protein with ankyrin repeats 1)
- STAT4 (signal transducer and activator of transcription 4)
- BLK (BLK proto-oncogene, Src family tyrosine kinase)
- IRF5 (interferon regulatory factor 5)

Term: ICD10:M34
